Set: PMC9732420-Table1.XLSX-Sheet1-FLT1 FLT1
Species: Homo sapiens
Database: Enrichr library Rummagene kinases
Study: PMC9732420
Set type: gene sets mined from supplementary tables of open-access papers
Resource: https://rummagene.com/

Genes (168):
ABCB1, ABCC9, ACP3, ADAM17, ADORA2B, ADRA2C, ALB, ALOX12, AMY1A, AMY1B, AMY1C, AMY2A, AMY2B, AOC3, APH1A, APH1B, AR, ASAH1, ATP1A1, AURKA, BRS3, CA1, CA2, CA4, CAPN1,
CASP1, CASP7, CASP8, CCNA1, CCNA2, CCNB1, CCNB2, CCNB3, CDK1, CDK2, CDK5, CDK5R1, CES1, CES1P1, CES2, CHRM1, CHRM2, CHRM3, CHRM4, CHRM5, CSF1R, CXCR4, CYP11B1, CYP11B2, CYP17A1,
CYP1A2, CYP2C18, CYP2C19, CYP2C9, CYP2D6, CYP2D7, CYP51A1, DHFR, DHFR2, DUSP3, EDNRA, EDNRB, EGF, EGFR, ERBB2, FBP1, FDFT1, FGA, FGB, FGF1, FGF2, FGF4, FGFR1, FGG, FKBP1A,
FKBP1C, GAA, GABRA1, GABRA2, GABRA3, GABRA4, GABRA5, GABRA6, GABRB1, GABRB2, GABRB3, GABRD, GABRE, GABRG1, GABRG2, GABRG3, GABRP, GABRQ, GLRA1, GLRA2, GLRA3, GRIK1, GRK2, HMGCR, HSD17B2,
ICMT, IFNG, JAK1, JAK2, JAK3, KCNA5, KCNE1, KCNH2, KCNJ11, KCNQ1, KDR, LGMN, LRP2, LRRK2, LTA4H, MAP2K1, MAPK1, MAPK10, MAPK14, MAPK3, MGAM, MMP1, MMP2, MMP8, MMP9,
MTNR1A, MTNR1B, NCSTN, NFKB2, NR3C1, OPRD1, OPRK1, OPRM1, OXTR, P2RX3, PADI4, PARP1, PDE10A, PIK3CA, PSEN1, PSEN2, PSENEN, PSMB1, PSMB2, PSMB5, PTAFR, PTGS2, PYGL, SCN1A, SCN9A,
SI, SIGMAR1, SLC47A1, SLC47A2, SLC5A1, SLC6A2, SLC6A3, SLC6A4, SLCO1B1, SLCO1B3, SLCO1B7, TERT, TNF, TOP2A, TYK2, TYMS, VDR, VEGFA
